# timolol

Organism: Homo sapiens
Source: DrugCentral

Targets (4):
- ADRB2 (adrenoceptor beta 2): antagonist; mechanism of action; pKi 9.7; gpcr
- ADRB3 (adrenoceptor beta 3): pKi 6.47; gpcr
- HTR1A (5-hydroxytryptamine receptor 1A): pKi 5.81; gpcr
- ADRB1 (adrenoceptor beta 1): antagonist; mechanism of action; pKi 9; gpcr
